Organism: Mus musculus
Source: miEAA, miRWalk GO mature

microRNAs (4):
mmu-miR-15a-5p, mmu-miR-26b-5p, mmu-miR-30e-5p, mmu-miR-7b-5p

microRNA set: GO0046632 alpha beta t cell differentiation
